Organism: Homo sapiens
Source: KEA3, PhosphoSitePlus 2021 library
Content: substrates from PhosphoSitePlus

Substrates (1):
BECN1

Kinase: STYK1 (STY kinase 1)
